Organism: Drosophila melanogaster
Source: Alliance of Genome Resources disease annotations
Evidence codes: IEA electronic annotation

Associated genes (1):
- Meltrin (meltrin): implicated via orthology, IEA based on ADAM9 (Hsa), Adam9 (Mmu)

Disease: cone-rod dystrophy 9
A cone-rod dystrophy that has material basis in homozygous or compound heterozygous mutation in the ADAM9 gene on chromosome 8p11.
Identifier: DOID:0111020
Synonyms: ADAM9-related condition; CORD9
Parent terms: is a cone-rod dystrophy
